Factor: Ice1 (Interacts with the C terminus of ELL 1)
Species: Drosophila melanogaster
Database: ChIP-Atlas target genes
Method: ChIP-seq peaks within 1 kb of the transcription start site, averaged over public experiments; at most 1,000 genes are listed

Genes ranked by mean peak score (1000):
ORY, CG10492, Ppa, Tlk, Rala, skd, Pino, Vha16-1, D19B, CG43293, D19A, CG7386, loaf, CG43711, mld, CG42724, CG10286, P5cr-2, CG5823, Sgs3, CG7512, nero, CG1910, Kdm2, Fie,
nej, sgll, CG2993, CG6638, CG43078, ppk29, eEF5, mam, baf, Cka, fsd, Pex13, Zip71B, cg, dco, Ptp99A, mrt, RpL15, Xrp1, Sgsh, tsh, CG16964, CG17292, CG9932, CG15482,
Gdi, Pp1-Y1, CG9547, Klp64D, Cyt-c1, RNASEK, mtSSB, pnt, lola, kek4, vlc, CG1146, Hsp70Ba, bcd, Gdh, CG3251, InR, CG10357, Eip75B, retn, Mekk1, pico, Nup205, zf30C, tral,
sti, CG17528, Pde8, par-1, mei-W68, Naus, unc-5, ClpX, Zmynd8, Sur-8, CG34280, CG34279, Mrp4, CG8306, elB, tsr, sei, CG7518, CG44194, CG17327, CG40228, Ubi-p63E, Ste12DOR, Ptx1, CG3358,
gro, fru, RpL10, ttk, Phf7, CG9577, CG10910, ZnT41F, mura, TM4SF, Debcl, CG43658, CG14657, ftz-f1, usp, mtd, Tim17b1, CG4313, Actn, CG11883, Maf1, emc, Hr39, CG5151, CG17683,
RpL5, CG17490, CG41128, l(3)80Fg, mthl5, Ald1, CG12768, Tet, Vha13, Nup58, CG43693, CG11109, Arf1, CG13896, CG4565, CaMKII, shot, glob1, bark, GstE12, CG17883, Gyf, CG8036, apt, Crk,
yin, CG2930, CG13917, wcy, CG4949, CG3107, CG32812, NLaz, jim, anne, RpL38, IP3K1, CG31998, jumu, MtnA, KP78b, KP78a, CG8500, Obp99b, noc, SteXh:CG42398, Mct1, CG14053, RabGGTa, mdy,
CG17486, htk, Tm1, Reg-5, ush, Kr-h1, cpo, pum, a, CG1090, opa, Pdk1, CG31626, cnc, RpS27A, Ip259, RpS17, MTF-1, COX7AL2, CG10887, ova, eEF1delta, step, Tim17b, Tpst,
CG46311, bnl, galectin, wrd, prtp, Fam92, fng, ptc, CG10365, Sarm, CG31522, Atpalpha, CG45218, ClpP, CtsL4, RpS3A, RhoGAP18B, CG12290, drn, trol, Ntan1, Rad51D, CG8046, CG4733, pkaap,
crp, nub, bun, Glyp, Slmap, mthl14, E(bx), CG1416, Rsbp15, CG4860, squ, grp, Fer2LCH, Fer1HCH, tou, Muc30E, eIF3l, Nrx-IV, conv, Sps1, Hsp70Bc, ec, ps, flfl, CG6154,
CG10232, zfh2, rut, CG7900, CG13306, tai, Pax, CG13085, Alp12, CG46302, CG40439, Hr3, CG46321, Hsp70Bbb, shep, CHES-1-like, pdm3, Tim23, tna, Ten-m, gek, enok, sp3, CG11791, dsx,
PlexB, RpS28a, Mgat2, Axn, msi, dve, Psc, Exn, Ubr1, Prosalpha6, Npc1a, CG32195, PNUTS, CG31729, aop, CG12054, ATPsynC, fwd, CG11334, CG11333, osa, Pcd, CG34296, scra, CG1360,
Spf45, AdamTS-A, Mnr, CG1354, for, Hnf4, p, MFS17, aralar1, lbe, disco-r, Larp4B, alc, CG8788, CG44286, 14-3-3zeta, nxf4, Trl, Mtpalpha, LanA, CG13689, Ssdp, CG7985, 4E-T, Ptpmeg2,
Pgant4, Gdap2, mub, omd, CG42507, Dad, Ste:CG33247, Ste:CG33237, nolo, Rad23, CG17834, Nuak, EcR, CG10417, Tob, Trf2, yuri, Diap1, Syp, CG33298, Pdp1, CG3651, Pgk, Bacc, Ste:CG33243,
Ste:CG33239, Ste:CG33236, egl, moody, Rsf1, REPTOR-BP, Mes2, daw, Gadd45, CG6006, fz, CG11899, larp, blow, vkg, Col4a1, CG6726, CG17110, CG1628, Arl4, CG3939, Svil, by, Fmr1, Gyc76C,
CG42637, Dyrk3, Cadps, Nup153, CG9784, scyl, Hsp70Bb, Nadk1a, mRpS16, dnc, kay, wake, Hers, disco, Adf1, Yeti, MED21, CG41099, clu, cv-2, betaTub60D, CG32369, Su(z)2, CG13631, stg,
CG45544, sbb, Trx2, l(3)80Fj, CG11076, ATPsynbeta, CG14464, robo2, CycB3, kis, Ssl1, SK, Chro, bab2, pho, capt, Tango14, Ref1, Sry-delta, Mef2, Reg-2, Raf, CG5056, mthl15, me31B,
Hr4, Snoo, sli, wgn, CG4267, mor, Hel89B, pdgy, CG9030, vg, Ugt302C1, CycE, crc, Dr, CG15025, Cyp309a1, wech, Ste:CG33238, srp, MP1, CG2017, ckn, Tret1-1, CG10600, His4:CG33909,
His4:CG33905, His4:CG33903, His4:CG33901, His4:CG33889, His4:CG33887, His4:CG33885, His4:CG33883, His4:CG31611, His3:CG33866, His3:CG33863, His3:CG33860, His3:CG33857, His3:CG33854, His3:CG33851, His3:CG33848, His3:CG33845, His3:CG33842, His3:CG33839, His3:CG33836, His3:CG33833, His3:CG33830, His3:CG33827, His3:CG33824, His3:CG33821, His3:CG33818,
His3:CG33815, His3:CG33812, His3:CG33809, His3:CG33806, His3:CG33803, His3:CG31613, L, Adk3, raw, MAN1, Chi, ap, RanBPM, CG4259, CG31909, CG17698, CG12236, ball, His2Av, Nup50, CG33177, Asap, Mtp, Tak1, grn,
fray, CG13204, His2B:CG33910, His2B:CG33902, His2B:CG17949, E(spl)m3-HLH, CG10348, CG7231, Eip74EF, Aps, CG7465, wdb, Nost, RpL7-like, JhI-21, CG34164, bowl, Vsx2, inv, His1:CG33813, His1:CG31617, kek1, tara, orb2, CG43783,
CG6424, CG46315, Men, His1:CG33864, His1:CG33849, His1:CG33846, His1:CG33843, His1:CG33840, His1:CG33837, His1:CG33801, spi, sty, Fatp3, CG40191, rib, cwo, Vsx1, nclb, SNF4Agamma, CG30016, CG30015, His2B:CG33908, His2B:CG33906, His2B:CG33900, His2B:CG33888,
His2B:CG33886, His2B:CG33884, His2B:CG33880, His2B:CG33878, His2B:CG33870, brk, pes, Lmpt, not, Ste:CG33246, CheB93b, CG10433, fz2, Glut4EF, vtd, gw, CG42748, CtBP, CG42741, CG12730, mab-21, CG15399, alpha-Est10, Pkn, CycT,
RhoL, wg, udd, Treh, Cul4, lectin-28C, ana, CG14692, VhaAC39-2, Mettl3, KrT95D, crol, CG31279, CG10939, Vti1b, Vha100-2, trbl, His2B:CG33904, His2B:CG33898, His2B:CG33896, His2B:CG33894, His2B:CG33892, His2B:CG33890, His2B:CG33868, Dif,
Myc, TfIIB, Bug22, jvl, bi, CG13907, CG2865, tacc, zormin, chic, Moe, CG13506, CG12986, Bicra, rl, Gprk1, CG7841, Mnt, Lac, Nt5b, sesB, Dfd, tin, Alas, wit,
mRpL48, cad, Tctp, SdhC, CG5953, knrl, Tmhs, Aprt, numb, CG7785, Akap200, cta, Haspin, CG42395, Nubpl, CG2224, Spf30, CDase, Dgp-1, eIF1A, Vps39, CG33557, Dna2, CkIIalpha, spir,
Asator, caly, Lipt1, CG44242, CG42837, gus, CAP, toy, CG30089, whd, sqz, eEF1alpha1, LpR1, ERp60, CG18135, Rnb, Drice, Hr38, jing, Jupiter, E23, Doa, CG32795, CG40045, CG8861,
CTCF, cora, UQCR-11, 18w, dgt1, Vinc, CG14052, unc-4, His2A:CG33829, His2A:CG33826, His2A:CG33823, His2A:CG33820, His2A:CG33817, His2A:CG33814, His2A:CG33808, His2A:CG31618, salm, SmD3, Oda, retm, frj, CG12567, RhoGEF2, Bcat, CG14253,
tun, CG8249, CG18545, px, bol, Ste:CG33245, Ste:CG33244, Tdg, Pur-alpha, Parg, firl, Pfk, Der-1, CG11929, Pu, CG4286, rhea, Eip78C, SiaT, ABCD, Mbs, CG6287, gem, PlexA, Mob2,
CG46319, brat, RpL12, CG32115, dome, Ubqn, unpg, ssp3, Usp14, CG4972, ced-6, Ugt303B3, imd, bru2, Dp1, CG31928, scrib, plum, caup, CG13252, E5, CG6293, wun, CrebA, Hrb87F,
CG33465, CG14414, B52, fs(1)h, Prps, shn, seq, Kdm4B, CG17724, CG7120, shps, CG43291, sick, CG31145, CG17493, Doc1, CG2201, Muc26B, CG12547, mirr, sima, cic, His2A:CG33865, His2A:CG33862, His2A:CG33850,
His2A:CG33847, His2A:CG33844, His2A:CG33841, His2A:CG33838, His2A:CG33835, His2A:CG33832, pyr, Oatp74D, LpR2, Lim1, Sin3A, Ogdh, Ste:CG33242, Ste:CG33241, grh, E2f1, ey, Eip63E, fd96Cb, Cdc42, CG4497, CG12581, pinta, CG43051, dac,
pnr, Mmp2, CG12896, Usp1, CG2747, Timp, Nipped-A, Fis1, CG5676, CG3961, blot, CG9331, Rgl, Alh, dally, Syn2, lbl, CG3638, mamo, Spn42Da, tapas, Spn28Db, Sox21b, otp, Samuel,
mRpL18, Taz, CG1927, sv, Cth, Btk, lolal, CheB38c, CG31445, rdx, CG17264, CG17224, Dscam1, Ccz1, mus312, mrva, kune, PAN3, CG5390, CG4968, CG42307, Spn42De, oc, MFS10, CG2915,
Sema1a, RtGEF, La, ro, T48, Optix, AstC, dl, gsb, PRL-1, CG46309, REPTOR, eyg, Pten, CHKov1, ss, CG3842, foxo, ems, CG31688, Npc2b, Gpdh1, Poxm, Cad96Ca, CG6126,
CG31287, CG13654, CG30349, CCT8, eIF4B, Zip102B, Prip, Rnf11, Nepl4, FER, tey, CG15211, sr, spas, Miro, Vha44, Hmgs, Dgk, RpL21, trh, olf413, nrv1, CG10660, l(1)G0469, Prp16,
CG6656, H15, Edg84A, stl, Thor, CycB, Scr, RpS11, Pdcd4, CG6231, CG11362, caps, SCaMC, ND-AGGG, exex, bin, CG31798, CG17544, rgn, CG9616, ics, Pka-R2, CG8547, CG12128, Lasp,
Indy, GstD9, Dab, CG43954, Hsp22, CG4456, M7BP, Ack, cu, alpha-Cat, SoxN, PPO2, CG18577, nrv2, C15, kn, fdl, EndoU, spz, Msp300, rtv, Dlic, CG4629, CG3036, Dpit47,
Dbp80, CG9896, TfAP-2, Hipk, Sfp26Ad, tup, sd, GLS, mid, aux, pyd, abd-A, Naprt, IM18, Eglp1, CG43209, CG10332, RpL23A, fig, trx, loco, apolpp, Zyx, Myd88, CG34136,
CG33640, Rab35, MFS14, CG4297, CG13124, Ste:CG33240, eff, Sxl, ND-MLRQ, Myo31DF, CG9853, CG6094, CG5708, CG14647, en, Hsp70Ab, Hsp70Aa, Doc2, CG42329, Ire1, Mrm2, myo, CycK, CG31406, dbr
